GO term: motilin receptor binding
Species: Homo sapiens
Database: Gene Ontology annotations
Description: Binding to a motilin receptor.
Identifier: GO:0031788
Parent terms: is a G protein-coupled receptor binding
Aspect: molecular function
Evidence codes: IBA biological aspect of ancestor; IPI physical interaction

Genes annotated directly (1):
- MLN (motilin): enables, IPI with MLNR PMID:10381885; IBA
